# ZNF48 (zinc finger protein 48)

Organism: Homo sapiens
Source: ChEA3 tissue library, adipose
Content: genes co-expressed with the factor in samples of this tissue

Co-expressed genes (300):
MAP2K2, MED19, PMPCA, PUSL1, EMC8, SPINDOC, TMEM250, NAIF1, RTL10, ALYREF, B3GALT6, IRF2BP1, ZNF408, GFUS, WDR25, FBXW9, TIGD5, CCDC137, GPR137, ZNF786, BLOC1S4, TMEM115, RNF215, ZNF668, ZMYND19,
EFNA4, NACC1, RPUSD1, YIPF2, FAM53A, GPSM1, LMAN2, EVI5L, CANT1, GJD3, XYLT2, SIRT6, ZNF628, TM9SF1, NAT14, HPS6, EMC10, B3GNT9, LENG9, SLC35B2, NPM3, ARHGAP39, BRMS1, RRP1, P2RY11,
MPG, PIP5KL1, TBL2, ELK1, SIGMAR1, ABHD16B, DNAAF5, GNB1L, SLC27A4, SEC61A1, MRM1, PDLIM4, MPV17L2, FAAP100, USP35, GPX7, PGAP6, PHF23, CBX8, TUBGCP2, YIF1A, SPRN, PRRT3, CHST10, UBE2J2,
ADAT3, APC2, CHPF2, NCDN, SEC13, SLC66A1, RHBDD3, ZNF837, ENTR1, CPLANE2, ZNF579, AP2S1, SPSB2, SCYL1, XXYLT1, YIF1B, GMPPA, TBL3, AJM1, MTG1, RIC8A, LLGL1, JPT1, B9D1, NCLN,
TRAF4, ZNF771, POLR1C, TRAF7, GALK1, TSEN34, GDF11, TRIM32, DPP3, KATNB1, GEMIN7, SLX9, GPC1, RP11-756P10.3, CBX6, GGACT, B3GAT3, POP7, TOR1A, PIK3R2, PARS2, DVL2, PTDSS2, REXO4, DNAJC5,
TEKTIP1, ATAD3A, NTMT1, ZNHIT2, RNF40, CTU1, DDA1, CCDC71, MOGS, PRMT6, TTLL12, KAZALD1, DOHH, CFAP119, COMMD5, CEP85, DPY19L2P3, SUMF2, PPP1R14B, ST6GALNAC4, KCTD5, CSPG5, AEN, AKAP3, LSM14B,
SH3GL1, CCNE1, COPE, AP3D1, CEP19, VARS1, SLC35A2, SERPINH1, ESS2, PPP5C, IPO4, MEX3D, RAB34, VAX2, NAB2, ATP5MF-PTCD1, DVL1, DOLPP1, NRSN2, CCDC78, FARSA, CTB-50L17.10, SNPH, SHMT2, UBE2Z,
P4HB, ZNF282, TMEM198, BOP1, PUF60, MGAT4B, ALG1, FLYWCH2, ZNF497, MAP6D1, TRIM28, SAC3D1, TRMT61A, LONP1, ARHGEF18, COPG1, CNP, THOP1, FIBP, LRRC42, SEPTIN9, KTI12, MAPK12, NIPSNAP1, PYCR1,
DYNC2I2, ZNF787, MBD3, PITPNM1, IRAK1, PSMG3, AP2A1, LRRC41, PYCR3, PSMD3, RFC4, PPP1R37, TWNK, MYPOP, SOX12, PTPA, ZNF526, SNAP47, SPATA2, FKRP, DDX49, SLC1A5, UBTD1, TLCD3A, SSR4,
TSSC4, SURF4, ABHD8, SH3BP5L, MRPS12, MRPL52, CSNK1G2, RHBDL1, RPUSD2, NOC2L, RPN1, SSR4P1, UQCC4, WDR5, FDX2, DAPK3, BCAR1, TOMM34, NSMF, DHX37, DDOST, VPS37D, SLC4A2, ALG2, ECE2,
VPS18, BCAT2, NANP, MIF, DHX30, ZNF425, EEF1A1P11, GTF3C1, DNAAF2, PPP2R1A, MLST8, WDR46, LRWD1, TCF3, RABEP2, ZSWIM3, PRR22, RUVBL1, ERCC2, NCS1, TEDC2, PSPH, KIAA2013, STYXL1, TMEM177,
PACSIN3, PGAM1, ZCCHC3, FTH1P7, AP1S1, PLOD1, CDK4, TOB2P1, CHMP1A, ZNF784, P3H1, RRS1, CLTA, RTL8B, OGFR, METTL23, HARBI1, DOLK, TXLNA, SLC3A2, HSPBP1, RAB40C, DDX31, ITPA, NIBAN2
